# ZNF461 (zinc finger protein 461)

Organism: Homo sapiens
Source: ChEA3, ARCHS4 co-expression library
Content: the 300 genes whose expression follows the factor's most closely across public RNA-seq samples

Co-expressed genes (300):
VN1R4, SPANXN3, POTEB3, MYH16, OR2A12, UBE2DNL, DUXAP3, SPANXN4, IKZF3, TMEM128, FAM209B, CAPZA3, TEX28, POLG2, AKNAD1, RGS8, SPATA31F2P, ZBTB8B, TCF23, MPG, ZNF793, ZNF713, WBP1LP12, XKR5, ZBTB1,
PGAM4P2, TSLIG3C, HCAR1, TEX35, USP32P3, FTLP6, KIR3DX1, FAM106A, FOXL2NB, MTATP6P16, HERC2P8, MISFA, HERC2P5, CA5A, MORN3, NPFFR1, IZUMO2, STMND1, ZNF774, U2AF2, MEI1, ZNF506, ZNF674, ZNF556, NPAP1,
PCDHB1, GANAB, CATSPERG, PCDHGA6, NMNAT1, VWC2, ZNF891, DZANK1, TRIM73, ORC4, OR7D2, CCL16, NACC1, TMEM266, ATXN7L3, HDGF, UPF1, GABPB2, CYP27C1, PDZD7, AP4S1, PPP5D1P, FAM221A, MINAR2, P2RX5-TAX1BP3,
NUCB1, SLC9A4, NOP9, ZNF665, PKD1L2, MOGS, ZNF99, TMEM105, HINFP, TRAF7, MORC2, EIF4G1, SAR1A, ATP1A4, NFE2L1, BLTP2, TMEM213, MOGAT3, TLCD2, ZBTB8A, PRRC2A, SLC26A8, SZRD1, SPIRE2, GTF2IP7,
AMD1P4, RAB1B, ZNF716, CCNB3P1, INPPL1, MINK1, CFAP221, ZNF490, ISY1-RAB43, RBM22P2, MCF2L2, PIAS2, HTN1, GTF2IRD2, ZNF850, NELFB, RPL5P34, ZNF626, FLII, AKT1, WNT9B, FAM227A, BAG6, ZNF829, ASB3,
LHFPL5, ZNF785, RAD23B, ZNF70, PRPF19, RPS6P20, IFT22, RPL12P22, PRR19, SLC52A1, ZNF169, FAM120A, F2RL3, HNRNPL, ACBD7, LRRC57, CNR2, COQ6, ASB18, GEMIN6, PLA2G4C, ZNF568, PCDHGA8, ADGRD2, MGAT4B,
CLUH, SMG5, LRRC59, SND1, PBX2, RGPD5, CA6, HNRNPUL2-BSCL2, OLA1P2, ARF3, AMER2, MRPS17P1, NUGGC, AACS, TAOK2, LASP1, CABP4, PRKCSH, INTS1, PTPA, WDR1, ZNF382, HDLBP, MTND4P30, MYH9,
GCN1, PAAF1, ZNF385C, SCLY, MFSD11, BCAS4, KIF6, CHMP4B, ZDHHC15, LRRC36, XKR9, PPP6R1, STPG1, APH1A, PDE4C, KCTD19, ASPA, ZNF554, SPATA6L, CDKL5, TRAPPC2, ZFP14, P4HB, CARM1, FER1L5,
PCDHA9, SH3BP5L, PCNX3, SEC61A1, PLCB3, UBTF, PDCD6IPP2, PPP1R9B, CFAP92, PGBD4, ABCA9, RHBG, HYKK, ZNF557, HES2, SUPT6H, WBP1LP10, ANKRD30BP2, USHBP1, LRRD1, PLA2G2C, ANKRD55, SART1, MDS2, EEF2,
ZNF442, ACIN1, ZNF90, OLA1P3, TLL2, MTFMT, TSPAN10, TRIM28, SDF4, KDM5C, EIF4H, TMEM68, ZNF396, TMC2, HNRNPUL1, CCDC27, TOGARAM2, YKT6, VARS1, USP5, CCDC122, ERF, METTL6, MEIOC, KCNG4,
CDC42BPB, MFN2, THAP6, RPP14, FAAP24, ABHD1, GNB2, DAND5, LAMP1, TLN1, LINC02210, SLC4A2, TSSK3, CAPNS1, C5AR2, PDE11A, MLEC, PLEKHD1, IGHD1-1, IGHD1-14, IGHD1-20, IGHD1-26, IGHD1-7, IGHD1OR15-1A, IGHD1OR15-1B,
IGHD2-21, IGHD4-11, IGHD4-17, IGHD4-23, IGHD4-4, IGHD4OR15-4A, IGHD4OR15-4B, IGHD5-12, IGHD5-18, IGHD5-24, IGHD5-5, IGHD5OR15-5A, IGHD5OR15-5B, IGHD6-13, IGHD6-19, IGHD6-25, IGHD6-6, IGHD7-27, IGHVIII-22-2, TRBD1, TRDD1, TRDD2, TRDD3, NMTRS-TGA3-1, SLC36A2
